Kinase: VRK1 (VRK serine/threonine kinase 1)
Organism: Homo sapiens
Source: PTMsigDB
Category: kinase substrate sites curated by PhosphoSitePlus

Substrates and sites (9):
- JUN (Jun proto-oncogene, AP-1 transcription factor subunit): S73; S63
- ATF2 (activating transcription factor 2): T73; S62
- BANF1 (barrier to autointegration nuclear assembly factor 1): S4; T3; T2
- P0C0S8: T120
- TP53 (tumor protein p53): T18
- COIL (coilin): S184
- NR1I2 (nuclear receptor subfamily 1 group I member 2): S350
- P68431: T3; S10
- VRK1 (VRK serine/threonine kinase 1): S376; T386; T355
